Organism: Mus musculus
Source: DIANA-TarBase v9

Targets supported by HITS-CLIP (1):
Med9

microRNA: mmu-miR-1966-5p
